# esophagus squamous cell carcinoma

Organism: Homo sapiens
Source: Alliance of Genome Resources disease annotations
Evidence codes: IAGP association of genotype and phenotype; IDA direct assay; IEA electronic annotation; IEP expression pattern; IMP mutant phenotype

An esophageal carcinoma that derives from epithelial squamous cells located in the esophagus.

Associated genes (110):
- AKT1 (AKT serine/threonine kinase 1): marker, IEP PMID:32642408
- ATM (ATM serine/threonine kinase): marker, IEP PMID:17019709
- AXIN1 (axin 1): marker, IEP PMID:12771989
- AZGP1 (alpha-2-glycoprotein 1, zinc-binding): marker, IEP PMID:28053542
- AZIN1 (antizyme inhibitor 1): implicated, IMP PMID:24302582
- BMI1 (BMI1 proto-oncogene, polycomb ring finger): marker, IEP PMID:21165554
- BMP6 (bone morphogenetic protein 6): marker, IEP PMID:22364398
- BRCA1 (BRCA1 DNA repair associated): implicated, IAGP PMID:23749772
- BRCA2 (BRCA2 DNA repair associated): implicated, IAGP PMID:21279724
- BST2 (bone marrow stromal cell antigen 2): marker, IEP PMID:26832883
- CA12 (carbonic anhydrase 12): marker, IEP PMID:26316888
- CALR (calreticulin): implicated, IMP PMID:23814025; IMP PMID:19684620
- CASP8 (caspase 8): marker, IEP PMID:31885720
- CBX8 (chromobox 8): marker, IEP PMID:25197352
- CDKN2B (cyclin dependent kinase inhibitor 2B): implicated, IAGP PMID:23361049
- CHRNA5 (cholinergic receptor nicotinic alpha 5 subunit): implicated, IAGP PMID:23844051 | marker, IEP PMID:27610024
- CHRNA7 (cholinergic receptor nicotinic alpha 7 subunit): marker, IEP PMID:27610024; IEP PMID:33603170 | implicated, IDA PMID:33603170
- CHRNB4 (cholinergic receptor nicotinic beta 4 subunit): marker, IEP PMID:27610024
- CLPTM1L (CLPTM1 like): marker, IEP PMID:25480402 | implicated, IAGP PMID:26716642; IAGP PMID:25007268
- COL14A1 (collagen type XIV alpha 1 chain): implicated, IDA PMID:25050929
- CXCL8 (C-X-C motif chemokine ligand 8): marker, IEP PMID:31423201
- CXCR4 (C-X-C motif chemokine receptor 4): marker, IEP PMID:17171785
- CYP1A1 (cytochrome P450 family 1 subfamily A member 1): implicated, IAGP PMID:11860825
- CYP1B1 (cytochrome P450 family 1 subfamily B member 1): marker via orthology, IEA based on Cyp1b1 (Rno)
- CYP24A1 (cytochrome P450 family 24 subfamily A member 1): implicated, IAGP PMID:28362172
- DAB2IP (DAB2 interacting protein): marker, IEP PMID:30464518
- DCC (DCC netrin 1 receptor): implicated, IAGP PMID:8187090; IAGP
- DNMT3B (DNA methyltransferase 3 beta): marker, IEP PMID:22213175
- DPP4 (dipeptidyl peptidase 4): marker, IEP PMID:24789592
- EFNB2 (ephrin B2): implicated, IMP PMID:29190834 | marker, IEP PMID:17611172; IEP PMID:31885720
- EGFR (epidermal growth factor receptor): marker, IEP PMID:10385363
- EHMT1 (euchromatic histone lysine methyltransferase 1): marker, IEP PMID:24805087; IEP PMID:24649311
- EHMT2 (euchromatic histone lysine methyltransferase 2): marker, IEP PMID:24805087
- EPB41L3 (erythrocyte membrane protein band 4.1 like 3): implicated, IDA PMID:25050929
- EPHB4 (EPH receptor B4): marker, IEP PMID:31885720
- ERBB4 (erb-b2 receptor tyrosine kinase 4): implicated, IAGP PMID:24916311 | marker, IEP PMID:18000820
- ERCC1 (ERCC excision repair 1, endonuclease non-catalytic subunit): marker, IEP PMID:23263828
- EZH2 (enhancer of zeste 2 polycomb repressive complex 2 subunit): marker, IEP PMID:21165554; IEP PMID:25613619
- FANCA (FA complementation group A): implicated, IAGP PMID:21279724
- FAP (fibroblast activation protein alpha): marker, IEP PMID:24789592
- FAT1 (FAT atypical cadherin 1): marker, IEP PMID:29365412 | implicated, IMP PMID:24590895
- FES (FES proto-oncogene, tyrosine kinase): implicated, IDA PMID:24936140
- FGFR4 (fibroblast growth factor receptor 4): implicated, IAGP PMID:25989802
- FOXA1 (forkhead box A1): marker, IEP PMID:29788741 | implicated, IAGP PMID:27050876
- FUBP1 (far upstream element binding protein 1): marker, IEP PMID:32481602; IEP PMID:26490982
- GPX3 (glutathione peroxidase 3): implicated, IDA PMID:25050929; IDA PMID:30018730
- GRB7 (growth factor receptor bound protein 7): marker, IEP PMID:10797316
- GSTM1 (glutathione S-transferase mu 1): implicated, IAGP PMID:11860825; IAGP PMID:25432134
- GSTP1 (glutathione S-transferase pi 1): implicated, IAGP PMID:17916905
- GSTT1 (glutathione S-transferase theta 1): implicated, IAGP PMID:17916905; IAGP PMID:25432134
- HEIH (hepatocellular carcinoma up-regulated EZH2-associated long non-coding RNA): marker, IEP PMID:32449803
- HOXB7 (homeobox B7): marker, IEP PMID:26076456
- HTRA1 (HtrA serine peptidase 1): marker, IEP PMID:23079781 | implicated, IMP PMID:23079781
- IDH2 (isocitrate dehydrogenase (NADP(+)) 2): implicated, IMP PMID:32367071
- JAK2 (Janus kinase 2): marker, IEP PMID:32158193
- JUNB (JunB proto-oncogene, AP-1 transcription factor subunit): marker, IEP PMID:30227324; IEP PMID:19758438
- KAT2B (lysine acetyltransferase 2B): marker, IEP PMID:19525977
- KDM4C (lysine demethylase 4C): implicated, IAGP PMID:15805246 | marker, IEP PMID:24224128
- KDM5B (lysine demethylase 5B): marker, IEP PMID:22534467
- KDM6A (lysine demethylase 6A): implicated, IAGP PMID:25151357 | marker, IEP PMID:29351209; IEP PMID:31804468
- KMT2C (lysine methyltransferase 2C): implicated, IAGP PMID:25151357
- KMT2D (lysine methyltransferase 2D): marker, IEP PMID:29532228 | implicated, IAGP PMID:25151357
- KRT16 (keratin 16): marker via orthology, IEA based on Krt16 (Rno)
- KRT7 (keratin 7): marker, IEP PMID:29788741
- LZTS1 (leucine zipper tumor suppressor 1): implicated, IAGP
- MAP3K1 (mitogen-activated protein kinase kinase kinase 1): implicated, IAGP PMID:32753933
- MBD4 (methyl-CpG binding domain 4, DNA glycosylase): implicated, IAGP PMID:25162968; IAGP PMID:15205355
- MGMT (O-6-methylguanine-DNA methyltransferase): implicated, IDA PMID:21674174
- MIR10A (microRNA 10a): marker, IEP PMID:32997362
- MIR127 (microRNA 127): marker, IEP PMID:27645894
- MIR193A (microRNA 193a): marker, IEP PMID:27203740
- MIR31 (microRNA 31): marker, IEP PMID:21658006 | implicated via orthology, IEA based on Mir31 (Rno)
- MIR31HG (MIR31 host gene): marker, IEP PMID:29605445
- MIR432 (microRNA 432): marker, IEP PMID:28760781
- MIR4458 (microRNA 4458): marker, IEP PMID:32449803
- MIR494 (microRNA 494): marker, IEP PMID:25480402
- MLH1 (mutL homolog 1): implicated, IDA PMID:21674174
- MMP14 (matrix metallopeptidase 14): marker, IEP PMID:24789592
- MMP2 (matrix metallopeptidase 2): marker, IEP PMID:24789592
- MMP9 (matrix metallopeptidase 9): marker, IEP PMID:24789592
- MSH2 (mutS homolog 2): implicated, IDA PMID:24366688; IDA PMID:22265839; IDA PMID:21674174
- PAGR1 (PAXIP1 associated glutamate rich protein 1): marker, IEP PMID:33833989
- PBX3 (PBX homeobox 3): marker, IEP PMID:32449803
- PSMB9 (proteasome 20S subunit beta 9): marker, IEP PMID:19492245
- PTCH1 (patched 1): marker, IEP PMID:16475698
- PTPRT (protein tyrosine phosphatase receptor type T): implicated, IAGP PMID:25967969
- RICTOR (RPTOR independent companion of MTOR complex 2): implicated, IMP PMID:30119206 | marker, IEP PMID:32642408; IEP PMID:28132115
- RNF6 (ring finger protein 6): implicated, IAGP
- RUNX1 (RUNX family transcription factor 1): implicated, IAGP PMID:30666517
- RUNX2 (RUNX family transcription factor 2): marker, IEP PMID:18500170
- RUNX3 (RUNX family transcription factor 3): marker, IEP PMID:18500170
- SETD5 (SET domain containing 5): marker, IEP PMID:31981592
- SLC16A10 (solute carrier family 16 member 10): marker, IEP PMID:33609949
- SLC1A5 (solute carrier family 1 member 5): marker, IEP PMID:26936531; IEP PMID:33609949
- SLC7A5 (solute carrier family 7 member 5): marker, IEP PMID:33609949; IEP PMID:31726270; IEP PMID:26936531
- SOCS1 (suppressor of cytokine signaling 1): marker, IEP PMID:31728180; IEP PMID:21385099
- SPEN (spen family transcriptional repressor): implicated, IAGP PMID:33363385
- SULT1A1 (sulfotransferase family 1A member 1): implicated, IAGP PMID:12455060
- TAP1 (transporter 1, ATP binding cassette subfamily B member): marker, IEP PMID:19492245
- TAP2 (transporter 2, ATP binding cassette subfamily B member): marker, IEP PMID:19492245
- TERT (telomerase reverse transcriptase): implicated, IAGP PMID:26716642 | marker, IEP PMID:15112252
- TET2 (tet methylcytosine dioxygenase 2): marker, IEP PMID:26093090; IEP PMID:27050164 | implicated, IAGP PMID:26873401
- TET3 (tet methylcytosine dioxygenase 3): marker, IEP PMID:27050164
- TGFBR2 (transforming growth factor beta receptor 2): implicated, IAGP
- TNFAIP3 (TNF alpha induced protein 3): marker, IEP PMID:28197630
- TP53 (tumor protein p53): implicated, IAGP PMID:28789369
- WRAP53 (WD repeat containing antisense to TP53): marker, IEP PMID:24626331
- WWOX (WW domain containing oxidoreductase): implicated, IAGP PMID:11956080; IAGP
- XPO1 (exportin 1): marker, IEP PMID:25148895; IEP PMID:24898882
- XRCC1 (X-ray repair cross complementing 1): implicated, IAGP PMID:25710005; IAGP PMID:28356949; IAGP PMID:27123143

Shown not to apply (4):
- TERT : not implicated, IAGP PMID:25007268
- XRCC1 : not implicated, IAGP PMID:11400117
- GSTM1 : not implicated, IAGP PMID:17916905
- CLPTM1L : not implicated, IAGP PMID:24386361

Identifier: DOID:3748
Synonyms: esophageal squamous cell carcinoma; oesophagus squamous cell carcinoma; SCC of esophagus; SCC of oesophagus; squamous cell carcinoma of esophagus
Parent terms: is a esophageal carcinoma; is a squamous cell carcinoma; is a Aerodigestive Tract Squamous Cell Carcinoma
